Organism: Mus musculus
Source: Alliance of Genome Resources disease annotations
Evidence codes: IEA electronic annotation

Associated genes (1):
- Ndc1 (NDC1 transmembrane nucleoporin): implicated via orthology, IEA based on NDC1 (Hsa)

Disease: neurodevelopmental disorder with achalasia, polyneuropathy, and alacrima
A syndrome characterized by mild developmental delay/impaired intellectual development, variable achalasia, and peripheral motor polyneuropathy without endocrine abnormalities  that has material basis in homozygous mutation in the NDC1 gene (610115) on chromosome 1p32.
Identifier: DOID:0070807
Synonyms: NEDAPA
Parent terms: is a autosomal recessive disease; is a polyneuropathy; is a syndrome; is a Alacrima; is a Neurodevelopmental Disorders; is a achalasia
